mitotic spindle assembly checkpoint signaling
Homo sapiens, Harmonizome dataset GO Biological Process Annotations 2023

A cell cycle checkpoint that delays the metaphase/anaphase transition of a mitotic nuclear division until the spindle is correctly assembled and chromosomes are attached to the spindle. (Gene Ontology, GO_0007094)

Link: http://amigo.geneontology.org/amigo/term/GO_0007094
Set type: biological process
Association: gene-biological process associations from curated gene annotations
Measurement: association by literature curation

Genes (27):
NUF2, HASPIN, PLK1, ATM, BUB1B, BUB3, SPC25, SPC24, TRIP13, ZWILCH, ZNF207, KNTC1, TPR, MAD2L2, NDC80, MAD2L1, ZWINT, APC, CENPF, BUB1, CDC20, MAD1L1, ZW10, TEX14, IK,
TTK, KLHL22
